Organism: Homo sapiens
Source: Rat Genome Database disease ontology annotations
Evidence codes: IAGP association of genotype and phenotype

Genes annotated directly (1):
- GNAL (G protein subunit alpha L): IAGP from ClinVar; IAGP from OMIM; IAGP from ClinVar PMID:23222958; 3 more

Disease: dystonia 25
A multifocal dystonia that is characterized by cervical, laryngeal and hand-forearm dystonia, and has material basis in autosomal dominant inheritance of heterozygous mutation in the GNAL gene on chromosome 18p11.
Identifier: DOID:0090055
Synonyms: DYT25
Parent terms: is a autosomal dominant disease; is a multifocal dystonia
